serine C-palmitoyltransferase activity
Caenorhabditis elegans, Gene Ontology annotations

Catalysis of the reaction: L-serine + H+ + palmitoyl-CoA = 3-dehydrosphinganine + CO2 + CoA.

Identifier: GO:0004758
Parent terms: is a C-palmitoyltransferase activity
Aspect: molecular function
Evidence codes: IBA biological aspect of ancestor; IEA electronic annotation

Genes annotated directly (3):
- sptl-3 (Serine palmitoyltransferase 3): enables, IEA; IBA
- sptl-2 (Serine palmitoyltransferase 2): enables, IEA; IBA
- sptl-1 (Serine palmitoyltransferase 1): enables, IEA; IBA
